Virus associated hemophagocytic syndrome
Homo sapiens, Enrichr library Rare Diseases GeneRIF Gene Lists

Set type: genes associated with a disease
Resource: https://www.ncbi.nlm.nih.gov/gene/about-generif

Genes (21):
- ANGPT1 (angiopoietin 1)
- ANGPT2 (angiopoietin 2)
- ATF5 (activating transcription factor 5)
- CD244 (CD244 molecule)
- CD27 (CD27 molecule)
- CD5 (CD5 molecule)
- GATA2 (GATA binding protein 2)
- IFNG (interferon gamma)
- IL10 (interleukin 10)
- IL18 (interleukin 18)
- IL1A (interleukin 1 alpha)
- IL1B (interleukin 1 beta)
- ITK (IL2 inducible T cell kinase)
- KIR2DS5 (killer cell immunoglobulin like receptor, two Ig domains and short cytoplasmic tail 5)
- PRF1 (perforin 1)
- SH2D1A (SH2 domain containing 1A)
- STX11 (syntaxin 11)
- STXBP2 (syntaxin binding protein 2)
- TGFB1 (transforming growth factor beta 1)
- UNC13D (unc-13 homolog D)
- XIAP (X-linked inhibitor of apoptosis)
